# somatic stem cell

Organism: Drosophila melanogaster
Source: Alliance of Genome Resources curated wild-type expression
Further genes annotated only to more specific terms: 420

Stem cell that is a progenitor of somatic cells.

Genes expressed here (1):
- tj (traffic jam): (spermatogenesis, immunohistochemistry) PMID:18641633

Identifier: FBbt:00007344
Parent terms: is a somatic precursor cell; is a stem cell
Child terms with annotated genes: neuroblast (359); gonadal somatic stem cell (38); intestinal stem cell (35); intermediate neuronal progenitor (8); optic lobe neuroepithelial cell (23)
